# lymphoma cell

Organism: Rattus norvegicus
Source: TISSUES (Jensen lab), knowledge channel; confidence from 1 to 5
Aspect: BrendaTissueOBO

A tumor cell of lymphoid tissue.

Genes annotated directly (3):
- Cd1d1 (CD1d1 molecule): confidence 4, UniProtKB-RC
- Eno1 (enolase 1): confidence 4, UniProtKB-RC
- Prlr (prolactin receptor): confidence 4, UniProtKB-RC

Identifier: BTO:0000785
Parent terms: is a blood cancer cell
